Organism: Caenorhabditis elegans
Source: WormEnrichr library GO Biological Process AutoRIF Predicted zscore
Set type: genes predicted for the term from their co-expression with genes already linked to it

Genes (200):
rbf-1, ZC132.11, shk-1, kcnl-1, F19C7.8, lurp-4, nssp-58, srw-17, jnk-1, R13H7.2, C08G9.1, cah-2, R10H10.4, unc-47, nlp-82, K03H6.4, nlp-7, flp-34, tyra-3, nlp-43, gpa-14, nlp-5, ins-17, nssp-52, nssp-23,
K06A4.2, cpx-1, glb-19, sipa-1, flp-9, H01G02.3, cka-2, nlp-15, F32B4.5, sru-39, snt-3, nrx-1, stg-1, nssp-30, snt-4, znf-474, Y6B3B.7, C34B4.3, DH11.5, ssr-2, xbx-9, ZC449.4, glr-5, flp-27, W05E10.2,
ins-18, T10E9.5, R05G6.1, F44G4.7, degt-1, apt-9, exp-2, semi-1, rgs-3, ZK470.1, W05E10.5, F34H10.2, capa-1, F15A8.4, ser-2, npr-25, F18A11.5, nlp-50, glb-18, K01A12.2, gpr-158, egl-47, osm-10, arrd-6, ceh-57,
AH9.6, tmem-132, mps-1, F54F12.2, glb-23, K10C9.1, mec-17, gbb-2, casy-1, K02F2.5, Y106G6G.2, lgc-57, W02C12.2, nssp-53, nlp-58, irld-42, lgc-4, sre-23, ZK856.14, cdkl-1, rom-2, shw-1, sue-1, R04E5.7, tpan-1,
C44H4.6, mec-2, nssp-33, F13D12.8, unc-46, T25B6.4, T27A10.2, ZC132.3, Y57A10C.9, sro-1, twk-17, inpp-1, H10D18.5, F58B4.6, flp-15, hot-3, T14B4.8, glr-1, R13H4.5, flp-5, ZK867.2, npr-2, ZK54.3, hot-2, kcnl-2,
Y72A10A.1, kcnl-4, glb-9, kvs-2, C01G5.25, glb-7, mec-3, F08G5.3, srx-45, tsp-7, tag-180, dop-3, F59B8.1, frpr-3, irk-1, kvs-1, nssp-56, B0361.4, lgc-38, snn-1, F43C9.2, sto-5, gopc-1, twk-43, rab-37,
lgc-58, nlp-21, nlp-11, F09G8.5, acr-2, gar-2, nssp-80, nhr-216, M03E7.1, flp-2, twk-23, nssp-24, flp-22, srb-17, unc-25, F29B9.12, ZK994.6, seb-2, npr-29, pdf-1, glb-32, npr-18, madd-4, odr-2, F02A9.1,
arrd-15, unc-58, lgc-41, lite-1, sto-2, K03A1.4, wdr-54, cmk-1, T10G3.8, sol-1, unc-4, C46C11.3, D2023.3, B0563.6, cal-4, ser-7, glb-3, D2007.2, F46C5.4, sto-6, sphr-1, C09G5.13, E02A10.3, C17H12.10, nlp-10

Gene set: negative regulation of cGMP biosynthetic process (GO:0030827)
